GO term: ribonuclease P complex
Species: Dictyostelium discoideum
Database: Gene Ontology annotations
Description: A ribonucleoprotein complex that catalyzes cleavage of the leader sequence of precursor tRNAs (pre-tRNAs), generating the mature 5' end of tRNAs.
Identifier: GO:0030677
Synonyms: RNase P complex
Parent terms: is a endoribonuclease complex; is a ribonucleoprotein complex
Child terms with annotated genes: mitochondrial ribonuclease P complex (1); multimeric ribonuclease P complex (9)
Aspect: cellular component
Evidence codes: IBA biological aspect of ancestor; IDA direct assay; IEA electronic annotation

Genes annotated directly (4):
- drpp20 (RNase MRP protein subunit): part of, IDA PMID:17611045
- drpp40 (RNase MRP protein subunit): part of, IDA PMID:17611045; IEA
- pop4 (RNase MRP protein subunit): part of, IEA; IBA
- pop5 (RNase MRP protein subunit): part of, IEA

Further genes annotated to more specific terms (6):
DDB_G0282155, DDB_G0288027, DDB_G0288897, drpp21, drpp30, pop1
